Relations of Homo sapiens HSD17B14 in curated interaction databases, through Pathway Commons

HSD17B14 interacts with ABAT (BioGRID) [PMID 26344197]; AGO4 (BioGRID) [PMID 33961781]; AKIRIN2 (IntAct/BioGRID) [PMID 32296183]; BRIP1 (IntAct/BioGRID) [PMID 32296183, 33961781]; CA8 (IntAct/BioGRID) [PMID 25416956, 25910212, 27107012, 31515488, 32296183]; CDKN2D (IntAct/BioGRID) [PMID 25416956, 27107012, 32296183]; CIAO2A (BioGRID) [PMID 33961781]; CYTOR (BioGRID) [PMID 25416956]; DDIT3 (IntAct/BioGRID/HPRD) [PMID 16189514, 25416956, 27107012, 32296183]; DDX59 (BioGRID) [PMID 33961781]; DHRS4 (BioGRID) [PMID 33961781]; E2F6 (BioGRID) [PMID 33961781]; GLO1 (BioGRID) [PMID 26344197]; HNRNPL (BioGRID) [PMID 28611215]; ILVBL (BioGRID) [PMID 26344197]; INCA1 (IntAct/BioGRID) [PMID 32296183]; KAT14 (BioGRID) [PMID 33961781]; L3MBTL2 (BioGRID) [PMID 33961781]; MAX (BioGRID) [PMID 33961781]; MGA (BioGRID) [PMID 33961781]; MIA3 (IntAct/BioGRID) [PMID 27107012]; MIR4435-2HG (BioGRID) [PMID 25416956]; MPG (IntAct/BioGRID) [PMID 25416956, 25910212, 31515488]; NEK6 (IntAct/BioGRID) [PMID 25416956, 32296183]; NTAQ1 (IntAct/BioGRID/HPRD) [PMID 16189514, 19060904, 25416956, 27107012, 31515488, 32296183].
HSD17B14 interacts with NUDT18 (IntAct/BioGRID/HPRD) [PMID 16189514, 19060904]; OTUD3 (IntAct/BioGRID) [PMID 32296183]; PCGF6 (BioGRID) [PMID 33961781]; PGLYRP3 (IntAct/BioGRID) [PMID 32296183]; PHF1 (IntAct/BioGRID) [PMID 25416956, 31515488, 32296183]; PICK1 (IntAct/BioGRID) [PMID 32296183]; PIDD1 (IntAct/BioGRID) [PMID 32296183]; PSMA1 (IntAct/BioGRID) [PMID 19060904, 31515488]; RAE1 (BioGRID) [PMID 26344197]; RBM14 (BioGRID) [PMID 33961781]; REL (IntAct/BioGRID) [PMID 32296183]; RNF2 (BioGRID) [PMID 33961781]; SNAPC3 (IntAct/BioGRID) [PMID 25416956, 31515488]; SNRPC (IntAct/BioGRID) [PMID 25416956, 32296183]; SON (BioGRID) [PMID 33961781]; SREK1IP1 (IntAct/BioGRID) [PMID 25416956, 31515488]; TBC1D22B (IntAct/BioGRID) [PMID 25416956, 29892012, 32296183]; TFDP1 (BioGRID) [PMID 33961781]; YAF2 (BioGRID) [PMID 33961781]; YEATS2 (BioGRID) [PMID 33961781]; ZZZ3 (BioGRID) [PMID 33961781].